Organism: Homo sapiens
Source: Human Phenotype Ontology gene annotations

Genes with this phenotype in their diseases (110):
- ADA (adenosine deaminase): severe combined immunodeficiency, autosomal recessive, T cell-negative, B cell-negative, NK cell-negative, due to adenosine deaminase deficiency (OMIM:102700, 1/1)
- ADA2 (adenosine deaminase 2): deficiency of adenosine deaminase 2 (OMIM:615688, 4/10)
- ALPK1 (alpha kinase 1): retinal dystrophy, optic nerve edema, splenomegaly, anhidrosis, and migraine headache syndrome (OMIM:614979, 2/15)
- ASAH1 (N-acylsphingosine amidohydrolase 1): Farber disease (ORPHA:333, occasional); Farber lipogranulomatosis (OMIM:228000, 1/1)
- ATP5F1B (ATP synthase F1 subunit beta): hypermetabolism due to uncoupled mitochondrial oxidative phosphorylation 2 (OMIM:620085, 2/2)
- BCAP31 (B cell receptor associated protein 31): Severe motor and intellectual disabilities-sensorineural deafness-dystonia syndrome (ORPHA:369939, frequent)
- C2orf69 (chromosome 2 open reading frame 69): combined oxidative phosphorylation deficiency 53 (OMIM:619423, 8/9)
- C3 (complement C3): complement component 3 deficiency (OMIM:613779, 1/1)
- C4A (complement C4A (Chido/Rodgers blood group)): Behçet disease (ORPHA:117, occasional)
- CBLB (Cbl proto-oncogene B): autoimmune disease, multisystem, infantile-onset, 3 (OMIM:620430, 1/3)
- CCR1 (C-C motif chemokine receptor 1): Behçet disease (ORPHA:117, occasional)
- CD70 (CD70 molecule): severe combined immunodeficiency due to CD70 deficiency (OMIM:618261, 1/1)
- CEBPE (CCAAT enhancer binding protein epsilon): immunodeficiency 108 (OMIM:260570, 3/3)
- COG6 (component of oligomeric golgi complex 6): Hypohidrosis-enamel hypoplasia-palmoplantar keratoderma-intellectual disability syndrome (ORPHA:363523, frequent)
- COG7 (component of oligomeric golgi complex 7): COG7-CDG (ORPHA:79333, very frequent)
- CRLF1 (cytokine receptor like factor 1): Cold-induced sweating syndrome 1 (OMIM:272430)
- CYP11B2 (cytochrome P450 family 11 subfamily B member 2): corticosterone methyloxidase type 1 deficiency (OMIM:203400)
- CYP21A2 (cytochrome P450 family 21 subfamily A member 2): classic congenital adrenal hyperplasia due to 21-hydroxylase deficiency (OMIM:201910)
- DCLRE1C (DNA cross-link repair 1C): Omenn syndrome (OMIM:603554, 1/1)
- DEF6 (DEF6 guanine nucleotide exchange factor): immunodeficiency 87 and autoimmunity (OMIM:619573, 1/4)
- DNASE2 (deoxyribonuclease 2, lysosomal): autoinflammatory-pancytopenia syndrome due to DNASE2 deficiency (OMIM:619858, 3/3)
- DOCK2 (dedicator of cytokinesis 2): DOCK2 deficiency (OMIM:616433, 1/5)
- DPP9 (dipeptidyl peptidase 9): hatipoglu immunodeficiency syndrome (OMIM:620331, 4/4)
- ELANE (elastase, neutrophil expressed): Cyclic neutropenia (ORPHA:2686, frequent)
- ELF4 (E74 like ETS transcription factor 4): autoinflammatory syndrome, familial, X-linked, Behcet-like 2 (OMIM:301074, 3/3)
- ELP1 (elongator acetyltransferase complex subunit 1): Riley-Day syndrome (OMIM:223900)
- ERAP1 (endoplasmic reticulum aminopeptidase 1): Behçet disease (ORPHA:117, occasional)
- FAS (Fas cell surface death receptor): Behçet disease (ORPHA:117, occasional)
- FOCAD (focadhesin): liver disease, severe congenital (OMIM:619991, 2/14)
- GALC (galactosylceramidase): Krabbe disease (OMIM:245200)
- GCH1 (GTP cyclohydrolase 1): GTP cyclohydrolase I deficiency with hyperphenylalaninemia (OMIM:233910)
- H4C5 (H4 clustered histone 5): Tessadori-Van Haaften neurodevelopmental syndrome 3 (OMIM:619950, 1/17)
- HBB (hemoglobin subunit beta): Beta-thalassemia major (ORPHA:231214, occasional); Unstable beta globin chain variant disease (ORPHA:231226, occasional)
- HEPHL1 (hephaestin like 1): pili torti-developmental delay-neurological abnormalities syndrome (OMIM:261990, 1/1)
- HLA-B (major histocompatibility complex, class I, B): Behçet disease (ORPHA:117, occasional)
- HMOX1 (heme oxygenase 1): Heme oxygenase-1 deficiency (ORPHA:562509, very frequent)
- HNRNPK (heterogeneous nuclear ribonucleoprotein K): Neurodevelopmental disorder-craniofacial dysmorphism-cardiac defect-skeletal anomalies syndrome due to a point mutation (ORPHA:453504, occasional); Neurodevelopmental disorder-craniofacial dysmorphism-cardiac defect-skeletal anomalies syndrome due to 9q21.3 microdeletion (ORPHA:352665, occasional)
- IBA57 (iron-sulfur cluster assembly factor IBA57): multiple mitochondrial dysfunctions syndrome 3 (OMIM:615330)
- IFIH1 (interferon induced with helicase C domain 1): immunodeficiency 95 (OMIM:619773, 1/1)
- IFNGR1 (interferon gamma receptor 1): Behçet disease (ORPHA:117, occasional)
- IL10 (interleukin 10): Behçet disease (ORPHA:117, occasional)
- IL12A (interleukin 12A): Behçet disease (ORPHA:117, occasional)
- IL12A-AS1 (IL12A antisense RNA 1): Behçet disease (ORPHA:117, occasional)
- IL23R (interleukin 23 receptor): Behçet disease (ORPHA:117, occasional)
- IL2RG (interleukin 2 receptor subunit gamma): T-B+NK- severe combined immunodeficiency due to gamma chain deficiency (ORPHA:276, very frequent)
- IRF4 (interferon regulatory factor 4): immunodeficiency 131 (OMIM:621097, 1/1)
- ITK (IL2 inducible T cell kinase): lymphoproliferative syndrome 1 (OMIM:613011, 4/4)
- KLRC4 (killer cell lectin like receptor C4): Behçet disease (ORPHA:117, occasional)
- LIFR (LIF receptor subunit alpha): Stüve-Wiedemann syndrome 1 (OMIM:601559); Stüve-Wiedemann syndrome (ORPHA:3206, very frequent)
- LPIN2 (lipin 2): Majeed syndrome (OMIM:609628, 6/6)
- MAN2B2 (mannosidase alpha class 2B member 2): Congenital disorder of glycosylation, type 1EE (OMIM:621140, 1/1)
- MCTS1 (MCTS1 re-initiation and release factor): immunodeficiency 118 (OMIM:301115, 4/7)
- MEFV (MEFV innate immunity regulator, pyrin): autosomal recessive familial Mediterranean fever (OMIM:249100, 520/819); Sweet syndrome (OMIM:608068, 13/15); familial Mediterranean fever, autosomal dominant (OMIM:134610, 5/5); 1 more
- MVK (mevalonate kinase): hyperimmunoglobulinemia D with periodic fever (OMIM:260920, 50/50); Hyperimmunoglobulinemia D with periodic fever (ORPHA:343, very frequent)
- NAXD (NAD(P)HX dehydratase): NAD(P)HX dehydratase deficiency (OMIM:618321, 1/6)
- NGF (nerve growth factor): hereditary sensory and autonomic neuropathy type 5 (OMIM:608654, occasional)
- NLRC4 (NLR family CARD domain containing 4): periodic fever-infantile enterocolitis-autoinflammatory syndrome (OMIM:616050, 3/3)
- NLRP1 (NLR family pyrin domain containing 1): autoinflammation with arthritis and dyskeratosis (OMIM:617388, 3/3)
- NLRP12 (NLR family pyrin domain containing 12): familial cold autoinflammatory syndrome 2 (OMIM:611762, 3/3)
- NLRP3 (NLR family pyrin domain containing 3): Muckle-Wells syndrome (OMIM:191900, 5/5); CINCA syndrome (OMIM:607115, 18/19); familial cold autoinflammatory syndrome 1 (OMIM:120100)
- NOD2 (nucleotide binding oligomerization domain containing 2): YAO SYNDROME (OMIM:617321, 48/74)
- NTRK1 (neurotrophic receptor tyrosine kinase 1): hereditary sensory and autonomic neuropathy type 4 (OMIM:256800, 14/14); Hereditary sensory and autonomic neuropathy type 4 (ORPHA:642, frequent)
- OFD1 (OFD1 centriole and centriolar satellite protein): Joubert syndrome 10 (OMIM:300804, 1/1)
- ORAI1 (ORAI calcium release-activated calcium modulator 1): combined immunodeficiency due to ORAI1 deficiency (OMIM:612782)
- OTULIN (OTU deubiquitinase with linear linkage specificity): autoinflammation, panniculitis, and dermatosis syndrome, autosomal recessive (OMIM:617099, 3/3)
- PEX6 (peroxisomal biogenesis factor 6): peroxisome biogenesis disorder 4B (OMIM:614863)
- PMP22 (peripheral myelin protein 22): Acute inflammatory demyelinating polyradiculoneuropathy (ORPHA:98916, frequent)
- PRF1 (perforin 1): familial hemophagocytic lymphohistiocytosis 2 (OMIM:603553, 2/2)
- PRKCD (protein kinase C delta): autoimmune lymphoproliferative syndrome, type III caused by mutation in PRKCD (OMIM:615559, 1/1)
- PSMB4 (proteasome 20S subunit beta 4): proteasome-associated autoinflammatory syndrome 3 (OMIM:617591)
- PSMB8 (proteasome 20S subunit beta 8): proteasome-associated autoinflammatory syndrome 1 (OMIM:256040, 12/12)
- PSMG2 (proteasome assembly chaperone 2): proteasome-associated autoinflammatory syndrome 4 (OMIM:619183, 1/1)
- PTS (6-pyruvoyltetrahydropterin synthase): BH4-deficient hyperphenylalaninemia A (OMIM:261640)
- QDPR (quinoid dihydropteridine reductase): dihydropteridine reductase deficiency (OMIM:261630)
- RAG1 (recombination activating 1): Omenn syndrome (OMIM:603554, 1/1)
- RAG2 (recombination activating 2): Omenn syndrome (OMIM:603554, 1/1)
- RBCK1 (RANBP2-type and C3HC4-type zinc finger containing 1): polyglucosan body myopathy 1 with or without immunodeficiency (OMIM:615895, 2/3)
- REL (REL proto-oncogene, NF-kB subunit): immunodeficiency 92 (OMIM:619652, 1/1)
- RIPK1 (receptor interacting serine/threonine kinase 1): autoinflammation with episodic fever and lymphadenopathy (OMIM:618852, 11/12)
- RNF168 (ring finger protein 168): RIDDLE syndrome (ORPHA:420741, frequent)
- RNF31 (ring finger protein 31): immunodeficiency 115 with autoinflammation (OMIM:620632, 2/2)
- RNU4ATAC (RNA, U4atac small nuclear): microcephalic osteodysplastic primordial dwarfism type I (OMIM:210710, 1/10)
- SH2D1A (SH2 domain containing 1A): X-linked lymphoproliferative disease due to SH2D1A deficiency (OMIM:308240, 1/1)
- SHARPIN (SHANK associated RH domain interactor): autoinflammation with episodic fever and immune dysregulation (OMIM:620795, 2/2)
- SLC12A3 (solute carrier family 12 member 3): Gitelman syndrome (OMIM:263800)
- SLC19A1 (solute carrier family 19 member 1): immunodeficiency 114 (OMIM:620603, 2/2)
- SLC29A3 (solute carrier family 29 member 3): H syndrome (ORPHA:168569, occasional)
- SLC35C1 (solute carrier family 35 member C1): Leukocyte adhesion deficiency type II (ORPHA:99843, frequent)
- SLC41A1 (solute carrier family 41 member 1): nephronophthisis-like nephropathy 2 (OMIM:619468, 2/2)
- SPINK5 (serine peptidase inhibitor Kazal type 5): Netherton syndrome (OMIM:256500, 1/2)
- SPTBN1 (spectrin beta, non-erythrocytic 1): developmental delay, impaired speech, and behavioral abnormalities (OMIM:619475, 1/29)
- STAT2 (signal transducer and activator of transcription 2): pseudo-TORCH syndrome 3 (OMIM:618886, 1/2)
- STAT4 (signal transducer and activator of transcription 4): Behçet disease (ORPHA:117, occasional)
- STIM1 (stromal interaction molecule 1): combined immunodeficiency due to STIM1 deficiency (OMIM:612783)
- STING1 (stimulator of interferon response cGAMP interactor 1): STING-associated vasculopathy with onset in infancy (OMIM:615934, 3/4)
- STK4 (serine/threonine kinase 4): combined immunodeficiency due to STK4 deficiency (OMIM:614868, 1/3)
- STX11 (syntaxin 11): familial hemophagocytic lymphohistiocytosis 4 (OMIM:603552, 14/14)
- STXBP2 (syntaxin binding protein 2): familial hemophagocytic lymphohistiocytosis 5 (OMIM:613101)
- SYK (spleen associated tyrosine kinase): immunodeficiency 82 with systemic inflammation (OMIM:619381, 3/6)
- TBK1 (TANK binding kinase 1): autoinflammation with arthritis and vasculitis (OMIM:620880, 3/4)
- TLR4 (toll like receptor 4): Behçet disease (ORPHA:117, occasional)
- TLR7 (toll like receptor 7): systemic lupus erythematosus 17 (OMIM:301080, 1/3)
- TNFAIP3 (TNF alpha induced protein 3): autoinflammatory syndrome, familial, Behcet-like 1 (OMIM:616744, 2/11)
- TNFRSF1A (TNF receptor superfamily member 1A): Tumor necrosis factor receptor 1 associated periodic syndrome (ORPHA:32960, very frequent); TNF receptor 1-associated periodic fever syndrome (OMIM:142680, 157/183)
- UBA1 (ubiquitin like modifier activating enzyme 1): VEXAS syndrome (OMIM:301054, 23/25)
- UBAC2 (UBA domain containing 2): Behçet disease (ORPHA:117, occasional)
- WDR1 (WD repeat domain 1): periodic fever, immunodeficiency, and thrombocytopenia syndrome (OMIM:150550, 2/6)
- XIAP (X-linked inhibitor of apoptosis): X-linked lymphoproliferative disease due to XIAP deficiency (OMIM:300635); X-linked lymphoproliferative disease due to SH2D1A deficiency (OMIM:308240, 1/1); X-linked lymphoproliferative disease due to XIAP deficiency (ORPHA:538934, frequent)
- ZFHX2 (zinc finger homeobox 2): indifference to pain, congenital, autosomal dominant (OMIM:147430, 15/16)
- ZNFX1 (zinc finger NFX1-type containing 1): immunodeficiency 91 and hyperinflammation (OMIM:619644, 1/4)

Further genes annotated to more specific terms (5):
PTPN6, RC3H1, LACC1, RNU2-2, TRNT1

Phenotype: Recurrent fever
Periodic (episodic or recurrent) bouts of fever.
Identifier: HP:0001954
Synonyms: Episodic fever; Hyperthermia, episodic; Increased body temperature, episodic; Intermittent fever
Parent terms: is a Fever
Child terms with annotated genes: Periodic fever (6); Non-periodic recurrent fever (2)
